Organism: Homo sapiens
Source: Probes & Drugs

Targets (8):
- TSHR (thyroid stimulating hormone receptor): biochemical pActivity 4.7
- HPGD (15-hydroxyprostaglandin dehydrogenase): biochemical pActivity 4.45
- GAA (alpha glucosidase): biochemical pActivity 4.5
- TGR: biochemical pActivity 4.3
- FFP: biochemical pActivity 4.2
- ALDH1A1 (aldehyde dehydrogenase 1 family member A1): biochemical pActivity 6.7
- AMPC: biochemical pActivity 4.55
- KDM4E (lysine demethylase 4E): biochemical pActivity 4.45

Compound: PD225990
